Set: GOBP_NEGATIVE_REGULATION_OF_EPITHELIAL_CELL_APOPTOTIC_PROCESS
Species: Homo sapiens
Database: MSigDB 2026.2.Hs, GO biological process
Description: negative regulation of epithelial cell apoptotic process
Exact source: GO:1904036

Members (19):
- MIR182 (microRNA 182)
- YAP1 (Yes1 associated transcriptional regulator)
- CAST (calpastatin)
- MDK (midkine)
- PRKAA2 (protein kinase AMP-activated catalytic subunit alpha 2)
- SERPINB13 (serpin family B member 13)
- RB1 (RB transcriptional corepressor 1)
- NUPR1 (nuclear protein 1, transcriptional regulator)
- TCF7L2 (transcription factor 7 like 2)
- KRT8 (keratin 8)
- NEUROD1 (neuronal differentiation 1)
- CFLAR (CASP8 and FADD like apoptosis regulator)
- PKHD1 (PKHD1 ciliary IPT domain containing fibrocystin/polyductin)
- NPC1 (NPC intracellular cholesterol transporter 1)
- PRKAA1 (protein kinase AMP-activated catalytic subunit alpha 1)
- SRSF6 (serine and arginine rich splicing factor 6)
- PPARA (peroxisome proliferator activated receptor alpha)
- WFS1 (wolframin ER transmembrane glycoprotein)
- CARTPT (CART prepropeptide)
